# negative regulation of anion channel activity (GO:0010360)

Organism: Homo sapiens
Source: miEAA, GO Annotations indirect mature

microRNAs (3):
- hsa-miR-103a-3p
- hsa-miR-130b-3p
- hsa-miR-15b-5p
